CNTRL (Homo sapiens): relations recorded in curated interaction databases

CNTRL interacts with ABRACL (IntAct/BioGRID) [PMID 26638075]; AGR2 (BioGRID) [PMID 30575818]; ANKRD26 (IntAct/BioGRID) [PMID 26638075]; ANKRD28 (IntAct/BioGRID) [PMID 26638075]; ARF6 (BioGRID) [PMID 35844135]; ARHGAP21 (IntAct/BioGRID) [PMID 26638075]; ARHGEF18 (IntAct/BioGRID) [PMID 26638075]; ARHGEF2 (IntAct/BioGRID) [PMID 26638075]; ATG16L1 (BioGRID) [PMID 37689310]; AURKA (BioGRID) [PMID 32989298]; AURKB (IntAct/BioGRID) [PMID 26638075]; BAG6 (IntAct/BioGRID) [PMID 26496610]; C2CD3 (IntAct/BioGRID) [PMID 26638075]; CALR (IntAct/BioGRID) [PMID 26638075]; CAMSAP3 (IntAct/BioGRID) [PMID 26638075]; CC2D1A (IntAct/BioGRID) [PMID 26638075]; CCDC138 (IntAct/BioGRID) [PMID 26638075]; CCDC14 (IntAct/BioGRID) [PMID 26638075]; CCDC85C (IntAct/BioGRID) [PMID 26638075]; CCNB1 (IntAct/BioGRID) [PMID 26638075]; CDK7 (BioGRID) [PMID 36042349]; CEP128 (IntAct/BioGRID) [PMID 26638075]; CEP131 (IntAct/BioGRID) [PMID 26638075]; CEP152 (IntAct/BioGRID) [PMID 26638075]; CEP162 (IntAct/BioGRID) [PMID 26638075].
CNTRL interacts with CEP170 (IntAct/BioGRID) [PMID 26638075]; CEP170B (IntAct/BioGRID) [PMID 26638075]; CEP192 (IntAct/BioGRID) [PMID 26638075]; CEP350 (IntAct/BioGRID) [PMID 26638075]; CEP63 (IntAct) [PMID 35709258]; CEP85L (IntAct/BioGRID) [PMID 26638075]; CEP89 (IntAct/BioGRID) [PMID 26638075]; CKAP2 (IntAct/BioGRID) [PMID 26638075]; CKAP5 (IntAct/BioGRID) [PMID 26638075]; CKB (IntAct/BioGRID) [PMID 26638075]; CLASP1 (IntAct/BioGRID) [PMID 26638075]; CLTC (IntAct/BioGRID) [PMID 26638075]; COPB2 (IntAct/BioGRID) [PMID 26638075]; COPS6 (IntAct) [PMID 21145461]; CREBBP (BioGRID) [PMID 32238831]; CSPP1 (IntAct/BioGRID) [PMID 26638075]; CSRP1 (IntAct/BioGRID) [PMID 26638075]; CYB5R3 (IntAct/BioGRID) [PMID 26638075]; DAPK3 (IntAct/BioGRID) [PMID 26638075]; DBT (IntAct/BioGRID) [PMID 26638075]; DISC1 (IntAct) [PMID 31413325]; DLG5 (IntAct/BioGRID) [PMID 26638075]; DNM2 (IntAct/BioGRID) [PMID 26638075]; DSP (IntAct/BioGRID) [PMID 26638075]; DYNC1H1 (IntAct/BioGRID) [PMID 26638075].
CNTRL interacts with ENTR1 (IntAct/BioGRID) [PMID 26638075]; ERC1 (IntAct/BioGRID) [PMID 26638075]; ERLIN2 (IntAct/BioGRID) [PMID 26638075]; ESR2 (IntAct) [PMID 21182203]; EXOC4 (IntAct/BioGRID) [PMID 26638075]; FAM167A (IntAct/BioGRID) [PMID 28514442, 33961781]; FOSL1 (BioGRID) [PMID 33961781]; GANAB (IntAct/BioGRID) [PMID 26638075]; GPATCH1 (IntAct/BioGRID) [PMID 26638075]; GTSE1 (IntAct/BioGRID) [PMID 26638075]; H1-0 (IntAct/BioGRID) [PMID 30021884]; H1-1 (IntAct/BioGRID) [PMID 30021884]; H1-2 (IntAct/BioGRID) [PMID 30021884]; H1-5 (IntAct/BioGRID) [PMID 30021884]; HAUS2 (IntAct/BioGRID) [PMID 26638075]; HAUS3 (IntAct/BioGRID) [PMID 26638075]; HAUS4 (IntAct/BioGRID) [PMID 26638075]; HAUS5 (IntAct/BioGRID) [PMID 26638075]; HAUS6 (IntAct/BioGRID) [PMID 26638075]; HAUS7 (IntAct/BioGRID) [PMID 26638075]; HAUS8 (IntAct/BioGRID) [PMID 26638075]; HK1 (IntAct/BioGRID) [PMID 26638075]; HSDL2 (IntAct/BioGRID) [PMID 26638075]; HSPA1A (IntAct/BioGRID) [PMID 26638075]; HSPA1B (BioGRID) [PMID 26638075].
CNTRL interacts with HSPA5 (IntAct/BioGRID) [PMID 30021884]; HSPA7 (BioGRID) [PMID 26638075]; HSPD1 (IntAct/BioGRID) [PMID 30021884]; HYOU1 (IntAct/BioGRID) [PMID 26638075]; IDH3B (IntAct/BioGRID) [PMID 26638075]; IFT81 (IntAct/BioGRID) [PMID 26638075]; IGF2BP2 (IntAct/BioGRID) [PMID 26638075]; KDELR2 (IntAct/BioGRID) [PMID 26638075]; KIAA0753 (IntAct/BioGRID) [PMID 26638075]; KIAA1671 (IntAct/BioGRID) [PMID 26638075]; KIF14 (IntAct/BioGRID) [PMID 26638075, 31586073]; KIF7 (IntAct/BioGRID) [PMID 26638075]; LMO7 (IntAct/BioGRID) [PMID 26638075]; LONP1 (IntAct/BioGRID) [PMID 26638075]; LUC7L2 (IntAct/BioGRID) [PMID 26638075]; LUZP1 (IntAct/BioGRID) [PMID 26638075]; MAP3K4 (IntAct/BioGRID) [PMID 20936779]; MAP4K4 (IntAct/BioGRID) [PMID 26638075]; MAP7D3 (IntAct/BioGRID) [PMID 26638075]; MAPK6 (IntAct/BioGRID) [PMID 20936779]; MED4 (IntAct/BioGRID) [PMID 26638075]; MGST3 (IntAct/BioGRID) [PMID 26638075]; MIB1 (IntAct/BioGRID) [PMID 26638075]; MPHOSPH9 (IntAct/BioGRID) [PMID 26638075]; MSN (BioGRID) [PMID 35271311].
CNTRL interacts with MT-CO3 (IntAct/BioGRID) [PMID 26638075]; MTPN (IntAct/BioGRID) [PMID 26638075]; NAA15 (IntAct/BioGRID) [PMID 26638075]; NCKAP5L (IntAct/BioGRID) [PMID 26638075]; NEDD1 (IntAct/BioGRID) [PMID 26638075]; NIN (IntAct/BioGRID) [PMID 26638075, 28718761]; NME7 (IntAct/BioGRID) [PMID 26638075]; NNT (IntAct/BioGRID) [PMID 26638075]; NUP205 (IntAct/BioGRID) [PMID 26638075]; ODF2 (IntAct/BioGRID) [PMID 26638075]; OFD1 (IntAct/BioGRID) [PMID 26638075]; PACSIN3 (BioGRID) [PMID 33961781]; PCM1 (IntAct/BioGRID) [PMID 26638075]; PCNT (IntAct/BioGRID) [PMID 26638075]; PDHA1 (IntAct/BioGRID) [PMID 26638075]; PDIA3 (IntAct/BioGRID) [PMID 26638075]; PDIA4 (IntAct/BioGRID) [PMID 26638075]; PIBF1 (IntAct/BioGRID) [PMID 26638075]; PLK1 (IntAct/BioGRID) [PMID 26638075]; POLR2C (IntAct/BioGRID) [PMID 26638075]; PRKACA (IntAct/BioGRID) [PMID 26638075]; PRPF38B (IntAct/BioGRID) [PMID 26638075]; PSMD14 (IntAct/BioGRID) [PMID 26638075]; PSMD7 (IntAct/BioGRID) [PMID 26638075]; PWP2 (IntAct/BioGRID) [PMID 26638075].
CNTRL interacts with RAB11B (IntAct/BioGRID) [PMID 26638075]; RAB2A (IntAct/BioGRID) [PMID 26638075]; RAB35 (IntAct/BioGRID) [PMID 26638075]; RAB5B (IntAct/BioGRID) [PMID 26638075]; RAB7A (IntAct/BioGRID) [PMID 26638075]; RAB8A (IntAct/BioGRID) [PMID 26638075]; RAB9A (IntAct/BioGRID) [PMID 26638075]; RET (BioGRID) [PMID 26638075]; RPAP2 (IntAct/BioGRID) [PMID 26638075]; RPGRIP1L (IntAct/BioGRID) [PMID 26638075]; S100A4 (IntAct/BioGRID) [PMID 26496610]; SEC24C (IntAct/BioGRID) [PMID 26638075]; SGPL1 (IntAct/BioGRID) [PMID 26638075]; SHKBP1 (IntAct/BioGRID) [PMID 26638075]; SLAIN2 (IntAct/BioGRID) [PMID 26638075]; SLC39A7 (IntAct/BioGRID) [PMID 26638075]; SOAT1 (IntAct/BioGRID) [PMID 26638075]; SORBS1 (IntAct/BioGRID) [PMID 26638075]; SPATA2 (IntAct/BioGRID) [PMID 26638075]; SQSTM1 (IntAct/BioGRID) [PMID 26638075]; SRP9 (IntAct/BioGRID) [PMID 26638075]; SRSF2 (IntAct/BioGRID) [PMID 26638075]; SSR3 (IntAct/BioGRID) [PMID 26638075]; SSX2IP (IntAct/BioGRID) [PMID 26638075]; SYCE1 (BioGRID) [PMID 33961781].
CNTRL interacts with SYCE3 (IntAct/BioGRID) [PMID 28514442, 33961781]; TANC1 (IntAct/BioGRID) [PMID 26638075]; TBC1D31 (IntAct/BioGRID) [PMID 26638075]; TBK1 (BioGRID) [PMID 29395067]; TCHP (IntAct/BioGRID) [PMID 26638075]; TIMM23B (IntAct/BioGRID) [PMID 26638075]; TJP1 (IntAct/BioGRID) [PMID 26638075]; TJP2 (IntAct/BioGRID) [PMID 26638075]; TMEM256 (IntAct/BioGRID) [PMID 26638075]; TNRC6A (IntAct/BioGRID) [PMID 26638075]; TNRC6B (IntAct/BioGRID) [PMID 26638075]; TP53BP2 (IntAct/BioGRID) [PMID 26638075]; TRA2A (IntAct/BioGRID) [PMID 26638075]; TRADD (HPRD) [PMID 10187805]; TRAF3IP1 (IntAct) [PMID 31413325]; TRIM26 (IntAct/BioGRID) [PMID 26638075]; TSC1 (IntAct/BioGRID) [PMID 21653829]; TTF2 (IntAct/BioGRID) [PMID 26638075]; TTK (IntAct/BioGRID) [PMID 26638075]; TTLL12 (IntAct/BioGRID) [PMID 26638075]; TUBB4B (BioGRID) [PMID 35271311]; TUBGCP2 (IntAct/BioGRID) [PMID 26638075]; TUBGCP3 (IntAct/BioGRID) [PMID 26638075]; TXLNA (IntAct/BioGRID) [PMID 26638075]; TXLNG (IntAct/BioGRID) [PMID 26638075].
CNTRL interacts with UPF1 (IntAct/BioGRID) [PMID 26638075]; VIM (IntAct/BioGRID) [PMID 26638075]; VIRMA (BioGRID) [PMID 29507755]; VPS33A (IntAct/BioGRID) [PMID 26638075]; VRK3 (BioGRID) [PMID 28927264]; WASHC2A (IntAct/BioGRID) [PMID 26638075]; WDR83 (IntAct/BioGRID) [PMID 26638075]; WHAMMP3 (BioGRID) [PMID 33961781]; WRAP73 (IntAct/BioGRID) [PMID 26638075]; YARS2 (IntAct/BioGRID) [PMID 26638075]; YWHAH (IntAct/BioGRID) [PMID 26638075]; ZNF326 (IntAct/BioGRID) [PMID 26638075]; ZNF622 (IntAct/BioGRID) [PMID 26638075].